Organism: Danio rerio
Source: Alliance of Genome Resources curated wild-type expression
Aspect: zebrafish anatomy

Genes expressed here (63):
- acana (aggrecan a): (Larval:Day 4, RNA in situ) PMID:26404503; (Larval:Day 4, RNA in situ) PMID:25609749; 2 more
- adam12b (ADAM metallopeptidase domain 12b): (Larval:Protruding-mouth, RNA in situ) PMID:27185351
- barx1 (BARX homeobox 1): (Larval:Protruding-mouth, RNA in situ) PMID:18590717; (Larval:Protruding-mouth, RNA in situ) PMID:26365339; 1 more
- bglap (bone gamma-carboxyglutamate protein): (Adult, RNA in situ) PMID:29630949; (Juvenile:Days 30-44, RNA in situ) PMID:27829009
- bmper (BMP binding endothelial regulator): (Larval:Day 4, RNA in situ) PMID:18654627
- brpf1 (bromodomain and PHD finger containing, 1): (Larval:Protruding-mouth, RNA in situ) PMID:26500251
- cacna1c (calcium voltage-gated channel subunit alpha1 C): (Larval:Protruding-mouth, RNA in situ) PMID:23549079
- cnmd (chondromodulin): (Hatching:Long-pec, RNA in situ) PMID:18590717
- cog4 (component of oligomeric golgi complex 4): (Larval:Day 5, immunohistochemistry) PMID:30290151
- col10a1a (collagen, type X, alpha 1a): (Larval:Day 4, RNA in situ) PMID:39215168; (Larval:Day 6, RNA in situ) PMID:40209709; 5 more
- col11a1a (collagen, type XI, alpha 1a): (Larval:Protruding-mouth, RNA in situ) PMID:20647059; (Larval:Protruding-mouth, RNA in situ) PMID:20102740
- col11a1b (collagen, type XI, alpha 1b): (Larval:Protruding-mouth, RNA in situ) PMID:20647059; (Larval:Protruding-mouth, RNA in situ) PMID:20102740
- col11a2 (collagen, type XI, alpha 2): (Larval:Day 6, RNA in situ) PMID:22390748; (Hatching:Long-pec, RNA in situ) PMID:19638309; 3 more
- col1a1a (collagen, type I, alpha 1a): (Larval:Day 6, RNA in situ) PMID:20053275; (Adult, RNA in situ) PMID:29630949; 1 more
- col1a2 (collagen, type I, alpha 2): (Larval:Day 6, RNA in situ) PMID:22390748
- col22a1 (collagen, type XXII, alpha 1): (Larval:Protruding-mouth, RNA in situ) PMID:30541770
- col2a1a (collagen, type II, alpha 1a): (Hatching:Long-pec, RNA in situ) PMID:17471504; (Larval:Protruding-mouth, RNA in situ) PMID:22884393; 9 more
- col2a1b (collagen, type II, alpha 1b): (Larval:Day 6, RNA in situ) PMID:20053275
- col5a1 (collagen type V alpha 1 chain): (Larval:Protruding-mouth, RNA in situ) PMID:20647059; (Larval:Protruding-mouth, RNA in situ) PMID:20102740
- creb3l2 (cAMP responsive element binding protein 3 like 2): (Hatching:Pec-fin, RNA in situ) PMID:21729877; (Hatching:Long-pec, RNA in situ) PMID:21729877
- cyp26b1 (cytochrome P450 family 26 subfamily B member 1): (Larval:Day 4, RNA in situ) PMID:18927157; (Larval:Day 5, RNA in situ) PMID:18927157
- disc1 (DISC1 scaffold protein): (Hatching:Long-pec, RNA in situ) PMID:18996920
- dym (dymeclin): (Larval:Day 5, RNA in situ) PMID:21280149
- etv5b (ETS variant transcription factor 5b): (Larval:Protruding-mouth, RNA in situ) PMID:20226781
- fam20b (FAM20B glycosaminoglycan xylosylkinase): (Hatching:Long-pec, RNA in situ) PMID:21901110; (Larval:Protruding-mouth, RNA in situ) PMID:21901110; 1 more
- fgfr2 (fibroblast growth factor receptor 2): (Hatching:Long-pec, RNA in situ) PMID:35358504
- fgfr3 (fibroblast growth factor receptor 3): (Juvenile:Days 30-44, RNA in situ) PMID:27829009; (Adult, RNA in situ) PMID:29630949; 1 more
- foxe1 (forkhead box E1): (Larval:Day 4, immunohistochemistry) PMID:36994096
- frk (fyn related Src family tyrosine kinase): (Larval:Day 4, RNA in situ) PMID:36070195
- gdf5 (growth differentiation factor 5): (Larval:Protruding-mouth, RNA in situ) PMID:18590717; (Larval:Protruding-mouth, RNA in situ) PMID:20201106; 3 more
- gli3 (GLI family zinc finger 3): (Larval:Day 5, RNA in situ) PMID:20226781
- gnav1 (guanine nucleotide binding protein (G protein) alpha v1): (Hatching:Long-pec, RNA in situ) PMID:38727814; (Larval:Protruding-mouth, RNA in situ) PMID:38727814
- gsc (goosecoid): (Hatching:Long-pec, RNA in situ) PMID:18590717
- hdac4 (histone deacetylase 4): (Larval:Protruding-mouth, RNA in situ) PMID:30643696
- ihha (Indian hedgehog signaling molecule a): (Larval:Day 5, RNA in situ) PMID:20226781
- ihhb (Indian hedgehog signaling molecule b): (Larval:Day 5, RNA in situ) PMID:20226781
- lgr4 (leucine rich repeat containing G protein-coupled receptor 4): (Larval:Protruding-mouth, RNA in situ) PMID:21570488
- lgr6 (leucine rich repeat containing G protein-coupled receptor 6): (Larval:Protruding-mouth, RNA in situ) PMID:21570488
- matn1 (matrilin 1): (Larval:Protruding-mouth, immunohistochemistry) PMID:24293366
- mb (myoglobin): (Larval:Day 5, RNA in situ) PMID:19378255
- mkxa (mohawk homeobox a): (Larval:Day 4, immunohistochemistry) PMID:20014404
- mustn1b (musculoskeletal, embryonic nuclear protein 1b): (Larval:Day 5, RNA in situ) PMID:27565701
- nfybb (nuclear transcription factor Y, beta b): (Larval:Days 7-13, RNA in situ) PMID:19442608; (Larval:Day 4, RNA in situ) PMID:19442608
- pkd1l2a (polycystic kidney disease 1 like 2a): (Larval:Day 4, RNA in situ) PMID:28271061
- polr1c (RNA polymerase I and III subunit C): (Larval:Day 5, RNA in situ) PMID:26972049
- ptch1 (patched 1): (Larval:Protruding-mouth, RNA in situ) PMID:21901110; (Larval:Day 5, RNA in situ) PMID:20226781
- ptch2 (patched 2): (Larval:Protruding-mouth, RNA in situ) PMID:21901110; (Larval:Day 5, RNA in situ) PMID:20226781
- ptgdsb.1 (prostaglandin D2 synthase b, tandem duplicate 1): (Larval:Days 21-29, RNA in situ) PMID:33462117
- pthlha (parathyroid hormone-like hormone a): (Larval:Day 6, RNA in situ) PMID:22761277
- runx2a (RUNX family transcription factor 2a): (Juvenile:Days 30-44, RNA in situ) PMID:27829009; (Larval:Day 4, RNA in situ) PMID:27908786; 4 more
- runx2b (RUNX family transcription factor 2b): (Juvenile:Days 30-44, RNA in situ) PMID:27829009; (Hatching:Long-pec, RNA in situ) PMID:23209659; 8 more
- sgms2a (sphingomyelin synthase 2a): (Larval:Protruding-mouth, RNA in situ) PMID:41143154; (Larval:Day 6, RNA in situ) PMID:41143154
- sgms2b (sphingomyelin synthase 2b): (Hatching:Long-pec, RNA in situ) PMID:41143154; (Larval:Protruding-mouth, RNA in situ) PMID:41143154
- shox (shox homeobox): (Larval:Protruding-mouth, RNA in situ) PMID:25483930
- sost (sclerostin): (Larval:Day 5, immunohistochemistry) PMID:22575304; (Larval:Day 4, RNA in situ) PMID:22575304; 1 more
- sox9a (SRY-box transcription factor 9a): (Larval:Protruding-mouth, RNA in situ) PMID:26404503; (Hatching:Long-pec, RNA in situ) PMID:22390748; 20 more
- sox9b (SRY-box transcription factor 9b): (Hatching:Long-pec, RNA in situ) PMID:22390748
- sp7 (Sp7 transcription factor): (Larval:Day 4, RNA in situ) PMID:19906866; (Larval:Day 5, RNA in situ) PMID:18927157; 1 more
- sparc (secreted protein, acidic, cysteine-rich (osteonectin)): (Larval:Protruding-mouth, RNA in situ) PMID:18430553
- spp1 (secreted phosphoprotein 1): (Juvenile:Days 30-44, RNA in situ) PMID:27829009; (Larval:Day 5, RNA in situ) PMID:18927157
- ucmaa: (Larval:Day 4, RNA in situ) PMID:21839171
- uxs1 (UDP-glucuronate decarboxylase 1): (Larval:Day 5, RNA in situ) PMID:20226781
- xylt1 (xylosyltransferase I): (Hatching:Pec-fin, RNA in situ) PMID:21901110; (Hatching:Long-pec, RNA in situ) PMID:21901110; 1 more

Structure: ceratohyal cartilage
Pharyngeal arch cartilage that is bilaterally paired and the largest cartilaginous component of the ventral hyoid arch.
Identifier: ZFA:0001400
Parent terms: is a pharyngeal arch cartilage; part of ventral hyoid arch
